Organism: Candidozyma auris
Source: Gene Ontology annotations
Aspect: biological process
Evidence codes: IEA electronic annotation

Genes annotated directly: acts upstream of or within, IEA (7):
B9J08_000184, B9J08_000561, B9J08_000803, B9J08_000810, B9J08_001823, B9J08_003478, CJI97_003552

GO term: Arp2/3 complex-mediated actin nucleation
The actin nucleation process in which actin monomers combine to form a new branch on the side of an existing actin filament; mediated by the Arp2/3 protein complex and its interaction with other proteins.
Identifier: GO:0034314
Synonyms: actin filament branch nucleation; branched actin filament nucleation
Parent terms: is a actin nucleation
